negative regulation of lncRNA transcription
Xenopus tropicalis, Gene Ontology annotations

Any process that decreases the frequency, rate or extent of the synthesis of a lncRNA.

Identifier: GO:0140744
Parent terms: is a negative regulation of DNA-templated transcription; is a regulation of lncRNA transcription
Regulates: negatively regulates lncRNA transcription
Aspect: biological process
Evidence codes: IEA electronic annotation; ISS sequence or structural similarity

Genes annotated directly (1):
- wdr82 (WD repeat domain 82): acts upstream of or within, ISS; IEA
